Pathway: BIOCARTA_TSP1_PATHWAY
Species: Rattus norvegicus
Database: MSigDB C2, Enrichment Map gene sets
Note: members projected from human orthologs

Genes (5):
Fos, Fyn, Jun, Casp3, Mapk14
